MXI1 (MAX interactor 1, dimerization protein) (part 5 of 7)
Homo sapiens, UniBind robust binding sites

Method: ChIP-seq peaks with a well-placed motif match, within 1000 bases of a transcription start site; from most of the collection's experiments

Genes with a site, most supported first, continued:
EMC8, ZCCHC14-DT, SNAI3, ENSG00000224888, AC092120.1, ENSG00000287351, RNU6-430P, CPNE7, VPS9D1-AS1, VPS53, AC087392.5, NXN, ABR, OVCA2, AC090617.10, LOC101927839, SMG6, SRR, RAP1GAP2, P2RX5, P2RX5-TAX1BP3, UBE2G1, KIF1C, INCA1, SMIM48,
PIMREG, BACC1, PHF23, PLSCR3, CNTROB, TRAPPC1, ALOXE3, HES7, SNORD118, AURKB, LINC00324, AC135178.4, KRABD2, ADPRM, TMEM220, TMEM220-AS1, ENSG00000285220, HS3ST3B1, PMP22, LOC124903931, ENSG00000279660, ENSG00000251537, AC005324.5, TRIM16, ENSG00000239203,
SNORD49A, MPRIP, NT5M, DRG2, FLII, PRPSAP2, ENSG00000289213, SACK1G, EPN2, ULK2, AC015726.2, SPECC1, USP22, MAP2K3, LINC02693, WSB1, MIR4522, NOS2, SARM1, PIGS, BLTP2, SUPT6H, SDF2, PHF12, TP53I13,
ENSG00000290082, ANKRD13B, RNU6-920P, AC023389.1, BLMH, AC005562.1, ENSG00000248121, ENSG00000290395, NF1, MIR4733HG, MIR4733, MIR193A, AC003101.2, ENSG00000277511, LNCMB1, C17orf75, ZNF207, MIR632, PSMD11, TMEM98, RFFL, AP2B1, GGNBP2, AC243571.2, DDX52,
ARHGAP23, SRCIN1, MIR4734, AC006449.6, MLLT6, AC006449.2, LOC100287808, RDM1P5, PLXDC1, CACNB1, CDK12, ORMDL3, GSDMA, RAPGEFL1, WIPF2, ENSG00000278954, NT5C3B, NKIRAS2, GHDC, STAT5A, CAVIN1, HSD17B1, TUBG1, RETREG3, CNTNAP1,
CCR10, RAMP2, RAMP2-AS1, MPP3, GPATCH8, FZD2, GJC1, HEXIM2, ENSG00000224505, ENSG00000233483, ENSG00000267278, ENSG00000267446, MAPT, WNT3, RPRML, ENSG00000291209, ENSG00000262879, ITGB3, ENSG00000259753, TBKBP1, SP2, ENSG00000264920, SNX11, HOXB3, CALCOCO2,
UBE2Z, ENSG00000248278, ZNF652, ZNF652-AS1, KAT7, DLX4, ITGA3, PICART1, AC002401.4, PPP1R9B, ENSG00000249406, MRPL27, EME1, CHAD, MYCBPAP, AC021491.1, ENSG00000278963, ENSG00000263096, MMD, PCTP, SCPEP1, CUEDC1, VEZF1, ENSG00000280233, DYNLL2,
DYNLL2-DT, TSPOAP1, MTMR4, ENSG00000289147, LOC124904154, TRIM37, LOC124904039, PRR11, HEATR6, ENSG00000267416, ENSG00000213228, ENSG00000289926, INTS2, MRC2, LOC107985020, AC005828.3, AC005828.4, SMARCD2, ERN1, ENSG00000289957, LRRC37A3, HELZ, ENSG00000266473, C17orf58, KCNJ2,
KCNJ2-AS1, VCF1, MTNAP1, TTYH2, MGC16275, HID1, CDR2L, MRPL58, SLC16A5, JPT1, ENSG00000265342, TMEM94, RECQL5, SAP30BP, ACOX1, TEN1, TEN1-CDK3, RNF157, SNORD1C, LOC105274304, MXRA7, AC005837.4, SEPTIN9-DT, LOC112268198, ENSG00000267676,
SOCS3, LGALS3BP, ENGASE, RPTOR, ENSG00000289764, CHMP6, BAIAP2-DT, RENO1, CCDC137, OXLD1, HGS, ARL16, NPB, SIRT7, MAFG-AS1, GPS1, RFNG, AC132872.2, SLC16A3, FN3K, METRNL, MYL12B, MYL12-AS1, LAMA1, PTPRM,
GACAT2, AP001033.3, CHMP1B, TUBB6, SPIRE1, ABHD3, MIB1, LAMA3, TTC39C, TTC39C-AS1, CABYR, OSBPL1A, IMPACT, KCTD1, CDH2, DTNA, GALNT1, RMP24, ENSG00000278986, FHOD3, TPGS2, KIAA1328, PIK3C3, PIAS2, KATNAL2,
HDHD2, IER3IP1, ENSG00000267228, ENSG00000267764, LIPG, ACAA2, SCARNA17, ENSG00000252139, ENSG00000267322, LOC105372126, LMAN1, RNF152, KDSR, KDSR-DT, VPS4B, AC090398.2, ZNF407, ZNF407-AS1, TSHZ1, ZNF516-AS1, ZNF516, ZNF516-DT, HSBP1L1, PARD6G-AS1, PARD6G,
SHC2, TPGS1, ENSG00000266933, ENSG00000267036, KISS1R, GRIN3B, CNN2, POLR2E, APC2, TCF3, AC012615.5, PLEKHJ1, SF3A2, MIR6789, OAZ1, ENSG00000273734, ZNF555, ZNF556, TLE2, FSD1, ENSG00000290068, TICAM1, LOC105372253, ENSG00000289543, ENSG00000267299,
CLPP, AC011491.3, SLC25A23, STXBP2, AC008763.1, AC010336.3, ANGPTL4, RAB11B, RAB11B-AS1, ZNF414, ADAMTS10, ZNF699, ENSG00000283108, ENSG00000196605, RPL10P15, PIN1, PIN1-DT, OLFM2, ANGPTL6, MIR199A1, CARM1, TMEM205, CCDC159, SWSAP1, AC024575.1,
ELAVL3, ENSG00000289985, ZNF439, ZNF763, ZNF433, ZNF433-AS1, LOC100289333, ZNF799, ENSG00000268744, ENSG00000196826, ZNF564, AC018761.3, MIR5695, NACC1, IL27RA, AC022098.2, PALM3, ENSG00000141858, ADGRE5, PKN1, BRD4, AP1M1, AC020911.3, C19orf44, CALR3,
ANKLE1, ABHD8, PGLS, PGLS-DT, PIK3R2, ENSG00000268173, IFI30, IQCN, ISYNA1, TM6SF2, ENSG00000267629, GMIP, ZNF14, ZNF93, ZNF66, ZNF708, ZNF493, ENSG00000269107, ENSG00000283201, AC092329.4, ZNF254, AC092279.1, POP4, DPY19L3, DPY19L3-DT,
AC008738.1, LRP3, CHST8, KCTD15, GARRE1, WTIP, FXYD5, ENSG00000288942, USF2, HAUS5, HAUS5-DT, ZBTB32, APLP1, LRFN3, SYNE4, ALKBH6, ENSG00000248101, LOC101927572, LINC00665, ZFP82, ZNF790, ZNF829, ZNF568, ZNF420, AC010632.1,
ZNF383, LINC01535, ZNF875, ZNF781, ZNF607, ENSG00000267552, YIF1B, AC011455.1, PAK4, LRFN1, PLEKHG2, DLL3, EID2, ZNF780B, ZNF780A, AC005614.1, ENSG00000269749, MAP3K10, SERTAD1, AC010271.2, SERTAD3-AS1, LTBP4, ITPKC, COQ8B, AXL,
MEGF8, ZNF575, ZNF428, KCNN4, ZNF283, ZNF45, ZNF221, ZNF155, ZNF222, ENSG00000267022, ENSG00000267144, ZNF234, ENSG00000289428, ZNF227, ENSG00000267173, ZNF285, ENSG00000267188, ZNF229, BCL3, RELB, EML2, SYMPK, MYPOP, CCDC8, PPP5D1P,
ENSG00000279161, FKRP, STRN4, NPAS1, TMEM160, MEIS3, KPTN, ENSG00000268061, PLA2G4C, AC011466.1, ZNF114, ENSG00000268186, MAMSTR, HSD17B14, PPP1R15A, NUCB1, LIN7B, TEAD2, ALDH16A1, PRR12, CPT1C, AC011495.3, FUZ, ZNF473CR, ZNF473-AS1,
GARIN5A, EMC10, ZNF615, ZNF614, ZNF610, ZNF880, ZNF578, AC010332.3, ZNF701, ZNF611, ZNF665, PRPF31, TFPT, CNOT3, ENSG00000224579, LENG9, RDH13, EPS8L1, AC010327.8, PTPRH, PPP6R1, HSPBP1, COX6B2, ZNF582, ZNF582-DT,
ZNF583, ZNF667-AS1, ZNF667, ZNF471, ZFP28, ZFP28-DT, ZNF470, ZNF470-DT, ZNF71, ZIM2-AS1, PEG3, ZNF549, ZNF134, ZNF586, ZNF587, ZNF329, A1BG-AS1, CHMP2A, UBE2M, MZF1, RPL23AP79, ENSG00000223751, LINC01115, EIPR1, AC108488.1,
SOX11, ENSG00000224128, AC010729.2, MBOAT2, ENSG00000290023, IAH1, ADAM17, ENSG00000271855, LOC101929691, KCNF1, NTSR2, TRIB2, AC009486.2, VSNL1, LINC01376, MIR4757, WDR35, WDR35-DT, ENSG00000223734, AC023137.1, HS1BP3, PFN4, ENSG00000276087, CENPO, PTRHD1,
ENSG00000289567, KCNK3, AGBL5-AS1, AGBL5, EMILIN1, FNDC4, GCKR, ZNF512, ENSG00000259080, LINC01460, CLIP4, LBH, LCLAT1, CRIM1, CRIM1-DT, STRN, PRKD3, PRKD3-DT, CDC42EP3, RMDN2, GALM, SOS1, MAP4K3, MAP4K3-DT, SLC8A1,
ENSG00000288992, PKDCC, MTA3, KCNG3, EPCAM, ENSG00000234690, MSH2, CHAC2, EML6, RTN4, EFEMP1, ENSG00000233723, BCL11A, PAPOLG, AHSA2P, AC012368.1, LGALSL, ENSG00000223935, AFTPH, ENSG00000260101, ACTR2, ENSG00000273763, ENSG00000232046, CNRIP1, ANTXR1,
NFU1, AC016700.3, PCYOX1, ADD2, VAX2, EXOC6B, EGR4, DCTN1, WBP1, MOGS, AC005041.5, TTC31, CCDC142, DOK1, LOC102724482, LINC01291, TACR1, DNAH6, KCMF1, ENSG00000290085, PARTICL, C2orf68, RNF103, RNU2-63P, LOC105374852,
ZNF892, ENSG00000289370, ADRA2B, DUSP2, TMEM127, CIAO1, ACTR1B, LOC124900516, MGAT4A, MITD1, MRPL30, RPL31, AC016738.1, TBC1D8, TBC1D8-AS1, MRPS9, MRPS9-AS2, TSLIG2, ENSG00000272994, NCK2, ENSG00000259863, SH3RF3, SEPTIN10, SOWAHC, AC017002.6,
MERTK, CHCHD5, ACTR3, ACTR3-AS1, INSIG2, ENSG00000226856, CFAP221, GYPC, AC012508.1, AC012508.2, LOC105373604, BIN1, ERCC3, AC068282.1, AC068282.2, MIR4783, AC010976.1, IWS1, LIMS2, GPR17, SAP130, AMER3, LOC124907890, NCKAP5-AS2, QTMAN-AS1,
ZEB2-AS1, RND3, RBM43, STAM2, AC079790.2, TANC1, BAZ2B-AS1, RBMS1, PSMD14, PSMD14-DT, B3GALT1, AC073050.1, STK39, ENSG00000214369, SP5, LINC01124, RAPGEF4, RAPGEF4-AS1, LOC100289479, GPR155, ENSG00000226853, ATP5MC3, OSBPL6, CHROMR, ITGA4,
ITPRID2, ENSG00000260742, NCKAP1, ZNF804A, LOC105373780, FAM171B, ENSG00000227227, GULP1, ASNSD1, ASDURF, ENSG00000286165, ANKAR, AKAP19, NAB1, SLC39A10, DNAH7, ANKRD44, ENSG00000225979, PLCL1, SATB2, SGO2, AOX1, CFLAR-AS1, CASP8, SUMO1,
NBEAL1, NRP2, ZDBF2, ADAM23, FASTKD2, MDH1B, MIR7845, LANCL1, MARCHF4, SMARCAL1, ENSG00000235042, IGFBP2, ENSG00000233143, TNS1, RNF25, STK36, ZFAND2B, RESP18, OBSL1, CT75, MOGAT1, ACSL3, SCG2, AP1S3, DOCK10,
SP110, ENSG00000279964, GCSIR, LINC00471, ENSG00000277986, EIF4E2, TIGD1, MIR5001, DGKD, USP40, ARL4C, SH3BP4, MLPH, ENSG00000289261, RAMP1, SCLY, ESPNL, ILKAP, LINC02610, AC012485.1, IFT54, AL034548.1, NRSN2, RBCK1, SIRPA,
AL117335.1, UBOX5, FASTKD5, PANK2, ENSG00000229539, RNF24, SMOX, RASSF2, TMEM230, FERMT1, PLCB4, ZNF133, DTD1, RIN2, AL121761.1, ACSS1, ZNF337, ENSG00000226465, TPX2, ENSG00000289492, ACTL10, PXMP4, ZNF341, XPOTP1, DYNLRB1,
MMP24OS, GDF5, ERGIC3, ROMO1, NFS1, RBM39, ENSG00000289872, AL035420.1, NORAD, EPB41L1, MTCL2, BLCAP, SNORA71D, CHD6, TOX2, SERINC3, YWHAB, AL008725.1, SDC4, PREX1, KCNB1, PTGIS, SPATA2, RIPOR3-AS1, NFATC2,
ATP9A, CASS4, RTF2, PMEPA1, NKILA, APCDD1L-DT, GNAS-AS1, ENSG00000274491, ENSG00000275069, GNAS, ENSG00000225806, TAF4, MIR3195, ENSG00000130703, AL354836.1, CABLES2, RTEL1-TNFRSF6B, NRIP1, MIR99AHG, CXADR, JAM2, ADAMTS1, LTN1, TIAM1, HUNK,
EVA1C, CFAP298, CFAP298-TCP10L, SYNJ1, PAXBP1-AS1, PAXBP1, EPCIP-AS1, IFNAR2, IFNAR2-IL10RB, ENSG00000223799, IL10RB, IFNGR2, ENSG00000289939, DONSON, ITSN1, ENSG00000237945, DSCR9, AP001619.1, PRDM15, RSPH1, RSPH1-DT, LINC01679, AP001046.1, MIR6070, AP001053.1,
CSTB, AATBC, AGPAT3, ENSG00000288593, LRRC3, LRRC3-DT, ADARB1, SSR4P1, PCBP3, LOC101928796, COL6A1, DIP2A, ENSG00000289421, PRMT2, ENSG00000289511, IL17RA, ATP6V1E1, MICAL3, ZDHHC8, ZNF74, SCARF2, ENSG00000289564, BCR, BCRP8, MMP11,
SLC2A11, AP000350.5, ENSG00000215464, ADORA2A, GUCD1, LRRC75B, ENSG00000237601, AL008721.2, TPST2, LOC105372980, EMID1, NEFH, AC000035.1, LOC105372988, LIF, LIF-AS2, CASTOR1, GAL3ST1, SLC35E4, RNF185, MIR3928, DEPDC5, TIMP3, HMGXB4, IFT27,
KCTD17, ENSG00000235237, CARD10, ENSG00000100101, NOL12, TRIOBP, POLR2F-AS1, NPTXR, TAB1, TNRC6B, MRTFA, RBX1, MIR1281, L3MBTL2, CSDC2, LOC105373044, PMM1, CCDC134, SREBF2, ENSG00000184068, NDUFA6, NDUFA6-DT, AL021878.2, LINC01315, POLDIP3,
Z93241.1, RNU12, CYB5R3, TSPO, EFCAB6, EFCAB6-DT, SULT4A1, RTL6, KIAA0930, AL121672.3, ENSG00000182257, ENSG00000241990, ENSG00000197182, CERK, BRD1, AL022328.1, MAPK12, SBF1, AC026202.3, OXTR, EMC3, ENSG00000180385, ENSG00000291224, CAND2, XPC,
LSM3, NR2C2, FGD5-AS1, RBSN, ENSG00000289750, SH3BP5, EAF1, METTL6, AC090948.2, RFTN1, PLCL2, UBE2E2, UBE2E2-DT, RPL15, NEK10, AC099535.2, RBMS3, RBMS3-AS3, GPD1L, CMTM6, DYNC1LI1, CNOT10, CRTAP, ITGA9, CTDSPL,
ENSG00000290076, GORASP1, TTC21A, ZNF620, ULK4, TRAK1, ZBTB47, ENSG00000230084, POMGNT2, TCAIM, AC104187.1, ZNF852, ZKSCAN7, LRRC2, SETD2, ENSG00000227398, CSPG5, UQCRC1, ARIH2, ARIH2OS, P4HTM, LOC124909376, USP19, NICN1, ENSG00000283189,
RNF123, MST1, TRAIP, SEMA3F, SEMA3B, MIR6872, HYAL1, ENSG00000235058, NPRL2, CYB561D2, ENSG00000272104, TMEM115, GRM2, ALAS1, PPM1M, NT5DC2, STIMATE, STIMATE-MUSTN1, AC097015.1, CHDH, IL17RB, ACTR8, WNT5A, WNT5A-AS1, AC097358.2,
IL17RD, PTPRG, THOC7, ADAMTS9-AS2, LRIG1, TAFA4, EOGT, ENSG00000244513, LOC105377155, GXYLT2, PDZRN3, ENSG00000278934, CNTN3, ROBO1, CHMP2B, MIR4795, CGGBP1, NSUN3, DHFR2, AC026100.1, TOMM70, LNP1, CEP97, CBLB, ENSG00000288848,
ENSG00000242759, DUBR, CD47, PLCXD2, C3orf52, SPICE1, ENSG00000285943, GRAMD1C, ZDHHC23, AC128687.2, AC093010.2, AC026341.1, AC092468.1, IGSF11, ARHGAP31, ARHGAP31-AS1, CFAP91, ENSG00000285585, FSTL1, PARP9, DTX3L, HACD2, ENSG00000239523, MYLK, KALRN,
HEG1, SLC41A3, SLC41A3-AS1, ALDH1L1, ALDH1L1-AS2, LOC105374088, MIR6825, MIR7976, PODXL2, ENSG00000285600, ABTB1, MGLL, RNU2-37P, RUVBL1-AS1, CFAP92, FAM86HP, ATP2C1, CPNE4, NPHP3, NPHP3-AS1, NPHP3-ACAD11, EPHB1, PPP2R3A, SLC35G2, NME9,
ESYT3, FAIM, COPB2, COPB2-DT, ENSG00000249540, RASA2, LRRC78P, RNF7, ENSG00000285558, ATP1B3, TRPC1, AC072028.1, DIPK2A, PLOD2, PLSCR1, COMMD2, RNF13, TSC22D2, ERICH6, ERICH6-AS1, MBNL1, ARHGEF26, ARHGEF26-AS1, PLCH1, AC104472.1,
LEKR1, PTX3, RSRC1, RARRES1, LOC100287290, IQCJ-SCHIP1, IL12A, IL12A-AS1, C3orf80, TRIM59, TRIM59-IFT80, PPM1L, ENSG00000260572, NMD3, ZBBX, ENSG00000206120, NCEH1, AC108667.2, PIK3CA, PIK3CA-DT, NDUFB5, MRPL47, ENSG00000288698, USP13, PEX5L,
DNAJC19, SOX2-OT, ATP11B, ENSG00000240063, MCF2L2, MAP6D1, CAMK2N2, MAP3K13, IGF2BP2, DNAJB11, TBCCD1, RNU6-1105P, GPS2P2, RFC4, MCF2L2P1, ENSG00000289971, RPL39L, ENSG00000290021, BCL6, ENSG00000289331, P3H2, P3H2-AS1, CCDC50, MB21D2, LINC02026,
ENSG00000231770, FAM43A, LOC124909475, ACAP2, PPP1R2, AC069213.1, LINC00885, ENSG00000289219, UBXN7, NRROS, ENSG00000288990, MELTF-AS1, MELTF, AC128709.1, BDH1, LRCH3, ENSG00000251535, ENSG00000248564, PCGF3, ENSG00000289983, SLC26A1, FGFRL1, CTBP1-DT, AL645924.1, RGS12,
LRPAP1, EVC, JAKMIP1, C4orf50, JAKMIP1-DT, WFS1, LOC389199, ABLIM2, ENSG00000290015, SH3TC1, RNA5SP152, NKX3-2, SLIT2, ENSG00000289201, STIM2, STIM2-AS1, RELL1, N4BP2, ENSG00000205794, UCHL1, UCHL1-DT, SLC30A9, SHISA3, FRYL, SPATA18,
USP46, USP46-DT, AC104066.4, RASL11B, CHIC2, PDGFRA, KIT, ENSG00000283156, ENSG00000290817, SPMAP2L, YTHDC1, AREG, NAAA, STBD1, ENSG00000289515, FRAS1, PRDM8, PRDM8-AS1, FGF5, CFAP299, SCD5, HPSE, WDFY3, WDFY3-AS2, NUDT9,
ABCG2, BMPR1B, ENSG00000249599, TSPAN5, ENSG00000260641, MIR3684, ADH5, LOC100507053, DNAJB14, PPP3CA, PPP3CA-DT, ENSG00000248161, MANBA, CXXC4, TET2, TBCK, AIMP1, CYP2U1, LEF1, LEF1-AS1, CASP6, ARSJ, GTF2IP12, ENSG00000291203, PRDM5,
ANXA5, BLTP1, FAT4, LOC101927259, PCDH18, SLC7A11, ENSG00000145391, MGST2, MAML3, CLGN, TBC1D9, ENSG00000273472, RNF150, NOAZFP, GAB1, SMARCA5, GUSBP5, SLC10A7, ENSG00000288998, EDNRA, ARHGAP10, NR3C2, MAB21L2, LRBA, SH3D19,
GATB, TRIM2, TLR2, GUCY1A1, GLRB, PALLD, AC080188.1, SH3RF1, CLCN3, ENSG00000198948, FBXO8, CEP44, WDR17, AGA, ENSG00000177822, AC108142.1, WWC2, WWC2-AS2, ING2, TRAPPC11, RWDD4, STOX2, AC099343.2, CASP3, PRIMPOL,
CENPU, SLC25A4, PDLIM3, FAM149A, SDHA, CCDC127, ENSG00000286001, CEP72, ENSG00000249650, ENSG00000279908, LPCAT1, ENSG00000271119, ENSG00000291055, MED10, ENSG00000287031, LINC02236, ENSG00000250106, TRIO, MYO10, C5orf22, ZFR, MIR3650, OSMR, ENSG00000249740, DAB2,
ENSG00000289699, RPL37, OXCT1, ENSG00000248668, AC034222.2, GHR, ANXA2R, ANXA2R-AS1, NIM1K, HMGCS1, MRPS30-DT, PARP8, PELO, ITGA1, MOCS2, MOCS2-DT, SNX18, ENSG00000248727, RAB3C, PDE4D, PDE4D-AS1, DEPDC1B, ENSG00000287434, ELOVL7, ENSG00000288936,
ZSWIM6, SREK1IP1, CWC27, MAST4, ENSG00000229666, PTCD2, FCHO2, ENSG00000272081, FOXD1, HMGCR, AC008897.2, CERT1, POLK, IQGAP2, F2R, ENSG00000225407, AP3B1, TENT2, ZFYVE16, ENSG00000289317, MSH3, DHFR, RASGRF2, ENSG00000251450, AC026726.1,
RPS23, XRCC4, TMEM167A, CCNH, ENSG00000285190, MEF2C, AC123595.1, AC123595.2, ARRDC3, MIR2277, ARB2A, ARB2A-DT, AC008840.1, ENSG00000250362, ERAP1, RGMB, RGMB-AS1, FAM174A, FAM174A-DT, NUDT12, CAMK4, STARD4, ENSG00000224032, SNORA13, MCC,
KCNN2, CCDC112, SEMA6A, SEMA6A-AS2, PRR16, LOX, SNCAIP, SNX2, ENSG00000249996, PPIC, CEP120, ALDH7A1, PHAX, MARCHF3, LYRM7, ENSG00000279584, ENSG00000197536, ENSG00000283782, SEPTIN8, PPP2CA, MIR3661, ENSG00000270177, ENSG00000272772, XTBD1, DDX46,
PITX1, SPOCK1, ENSG00000120709, KDM3B, REEP2, SPATA24, DNAJC18, HBEGF, WDR55, PCDHGC3, ARAP3, ENSG00000289478, NDFIP1, ARHGAP26, RBM27, RBM27-POU4F3, DPYSL3, ADRB2, ABLIM3, AFAP1L1, PCYOX1L, ENSG00000253618, CAMK2A, ENSG00000254333, RBM22,
IRGM, SLC36A1, GLRA1, SAP30L, SAP30L-AS1, MRPL22, SGCD, CYFIP2, ENSG00000253653, AC008676.1, LSM11, PWWP2A, C1QTNF2, PTTG1, WWC1, ENSG00000254192, INSYN2B, KCNIP1, RANBP17, UBTD2, LOC105377730, ENSG00000289170, ERGIC1, RPL26L1, RPL26L1-AS1,
CPEB4, MSX2, KIAA1191, ARL10, SNCB, EIF4E1B, LMAN2, GRK6, DBN1, DDX41, ZNF354A, ZNF879, ZNF354C, MGAT4B, LINC00847, HEIH, TRIM7, RACK1, SNORD95, AL357054.4, FOXQ1, FOXC1, LINC01600, LINC02521, SERPINB1,
SERPINB6, ENSG00000271361, ENSG00000288612, TUBB2B, ENSG00000270504, PXDC1, RREB1, DSP-AS1, BLOC1S5, BLOC1S5-TXNDC5, SLC35B3, ENSG00000285219, TFAP2A-AS2, MAK, SYCP2L, ELOVL2-AS1, EDN1, JARID2-AS1, MYLIP, GMPR, ATXN1, ENSG00000229931, CAP2, KIF13A, NHLRC1,
TPMT, RNF144B, LNC-LBCS, SOX4, AL512380.2, LOC105374971, ENSG00000260455, ENSG00000288851, GMNN, LINC02980, H3C3, H1-2, H2BC5, ENSG00000216331, H2BC8, H2AC8, H1-3, H2BC9, H3C7, BTN3A3, ENSG00000290055, H4C12, H2AC15, ZSCAN12, LINC01623,
HLA-A, ENSG00000227766, POLR1H, POLR1HASP, ENSG00000278773, MDC1, FLOT1, ENSG00000272273, MICA, ENSG00000288587, SNORD84, C6orf47, ABHD16A, ENSG00000235663, SNORD52, NEU1, PSMB8-AS1, PSMB8, AL645941.1, HSD17B8, MIR219A1, RING1, ENSG00000288751, ENSG00000289975, HCG25,
VPS52, RPS18, ZBTB22, MIR7111, ARMC12, ENSG00000232909, MAPK14, MDGA1, ZFAND3-DT, DAAM2, ENSG00000237947, TRERF1, PEX6, MRPL2, KLC4, ENSG00000231881, AARS2, TRAM2, TRAM2-AS1, RN7SK, LRRC1-DT, DST, ENSG00000231441, BEND6, PRIM2,
PHF3, ENSG00000230910, LOC127898563, SMAP1, B3GAT2, OGFRL1, LINC00472, KHDC1, ENSG00000229862, MYO6, ELOVL4, LOC124901351, DOP1A, PRSS35, NT5E, PKMP3, SNORD50B, ZNF292, ENSG00000213204, CFAP206, SLC35A1, GPR63, ENSG00000283010, ENSG00000289501, FAXC,
GRIK2, LIN28B, LIN28B-AS1, ENSG00000290011, POPDC1, POPDC1-AS1, PREP, ENSG00000286084, PDSS2, SOBP, SLC16A10, TRAF3IP2, FYN, TUBE1, FAM229B, LAMA4, ENSG00000236347, MARCKS, HS3ST5, TSPYL1, RWDD1, ENSG00000289304, ASF1A, SERINC1, PKIB,
ENSG00000279114, SMPDL3A, TRMT11, RNF146, MED23, ENPP3, ENPP1, TBPL1, HBS1L, LOC124901405, MYB, MAP7, MAP7-AS1, PEX7, NHSL1, REPS1, ABRACL, CITED2, VTA1, NMBR, RNA5SP221, PLAGL1, UTRN, ADGB, ADGB-DT,
AL138916.1, SASH1, GINM1, ULBP2, ULBP1, AKAP12, LOC115308161, SNX9, DYNLT1, EZR, AGPAT4, PACRG, PRKN, ENSG00000216624, SFT2D1, LOC100289495, RPS6KA2, ENSG00000226445, LINC03014, LINC03015, PDGFA-DT, CHLSN, ZFAND2A, ZFAND2A-DT, ELFN1,
MAD1L1, ENSG00000288792, AMZ1, RNF216P1, RBAK, RBAK-RBAKDN, AC092171.4, ENSG00000273084, FSCN1, RNF216, CYTH3, ZDHHC4, LOC124901582, ZNF853, ENSG00000233108, ICA1, ENSG00000229970, ENSG00000244239, VWDE, CRPPA, TSPAN13, AHR, LOC101927609, ENSG00000283321, HDAC9,
AC003986.3, CDCA7L, ENSG00000105889, TOMM7, ENSG00000286703, TRA2A, FAM221A, AC006026.3, PALS2, SKAP2, HOXA4, HOXA5, TAX1BP1, TAX1BP1-AS1, CPVL, CHN2, AC004593.2, MTURN, LOC105375216, AC005154.3, ENSG00000281039, RP9P, BBS9, RP9, ENSG00000287249,
RALA, AC004837.4, INHBA, BLVRA, ZMIZ2, H2AZ2-DT, SEPTIN7P2, ENSG00000291208, LINC03211, ENSG00000280890, VOPP1, NIPSNAP2, ZNF107, ENSG00000239985, CCT6A3P, SBDSP1, BUD23, DNAJC30, GTF2IRD1, HSPB1, LINC03009, APTR, MAGI2, GNAI1, SEMA3C,
CACNA2D1, SEMA3A, SEMA3D, AC003991.1, SRI, STEAP1, CDK14, AC002456.1, ANKIB1, KRIT1, ENSG00000285953, ENSG00000289027, GATAD1, TMBIM7P, RBM48, BET1, PON2, PDK4, ENSG00000231170, DLX6, CCZ1P1, BAIAP2L1, TMEM130, ARPC1B, ZSCAN25,
MBLAC1, AC073842.2, TRAPPC14, STAG3, GPC2, AGFG2, ENSG00000184414, ENSG00000289886, GIGYF1, TRIP6, MIR6875, ACHE, SERPINE1, CUX1, SH2B2, NAPEPLD, RELN, RINT1, SYPL1, CTB-30L5.1, CCDC71L, SLC26A4, ENSG00000233705, LAMB1, SAMTOR,
GPR85, CAV1, ST7-OT4, ENSG00000275359, ENSG00000277583, ST7-AS1, ENSG00000273596, ENSG00000288635, ENSG00000273571, TSPAN12, CADPS2, AC006148.1, TMEM229A, GPR37, POT1, ENSG00000224897, GRM8, ZNF800, ARF5, METTL2B, SMO, AC011005.4, MESTIT1, COPG2, AC234644.2,
EXOC4, WDR91, TRIM24, KLRG2, HIPK2, TBXAS1, DENND2A, ENSG00000285904, ADCK2, BRAF, TMEM178B, GSTK1, CASP2, ENSG00000231840, ZYX, FAM131B-AS2, TCAF1, CUL1, AC005229.4, ZNF425, RN7SL521P, ZNF282, ZNF212, LOC155060, ACTR3C,
LRRC61, ENSG00000188707, ENSG00000289052, KCNH2, NOS3, AC010973.1, FABP5P3, PAXIP1, CLN8-AS1, GS1-24F4.2, XKR5, PPP1R3B, ENSG00000248538, TNKS, ENSG00000260093, TDH-AS1, FAM167A, GATA4, AC069185.1, C8orf48, MICU3, ENSG00000289225, ZDHHC2, MTUS1, MTUS1-DT,
CSGALNACT1, LZTS1, LGI3, SORBS3, PDLIM2, C8orf58, BIN3, LOC105379321, RHOBTB2, LOC254896, ENSG00000284956, NKX3-1, DOCK5, MIR6876, KCTD9, CDCA2, EPHX2, CLU, RNU6-1276P, FZD3, INTS9, HMBOX1, DUSP4, ENSG00000285601, LOC107986935,
PPP2CB, NRG1, RNF122, DUSP26, ZNF703, PLPBP, ADGRA2, NSD3, AC087623.2, LETM2, FGFR1, LINC03042, ADAM9, TM2D2, GINS4, ENSG00000289514, POMK, CEBPD, SNAI2, ENSG00000288761, RGS20, XKR4-AS1, LYN, CHCHD7, PLAG1,
SDCBP, AC105150.1, ENSG00000251396, GGH, YTHDF3, ENSG00000270673, ARMC1, PDE7A, ENSG00000272192, CRH, C8orf44-SGK3, MCMDC2, ARFGEF1, UBE2W, ENSG00000258677, ENSG00000286113, HNF4G, ZFHX4-AS1, PKIA, ZC2HC1A, ENSG00000286675, TPD52, MIR5708, AC009812.1, PAG1,
FABP5, ENSG00000254027, RMDN1, CPNE3, ENSG00000253553, MMP16, RIPK2, PARAIL, DECR1, CALB1, RUNX1T1, PDP1, MIR378D2HG, MIR378D2, VIRMA, VIRMA-DT, MTDH, AP002982.2, KCNS2, OSR2, AC016877.3, COX6C, AC105328.1, SLEAR, ENSG00000253395,
ENSG00000253477, ENSG00000285982, OXR1, MED30, HAS2-AS1, MIR1204, ENSG00000278324, ENSG00000289405, KHDRBS3, AC040914.1, AGO2, ENSG00000280303, DENND3, SLC45A4, JRK, LYNX1, LYNX1-SLURP2, LY6E, ENSG00000247317, ZNF623, NRBP2, OPLAH, EXOSC4, AC109322.1, ENSG00000290230,
MIR6847, RPL8, MIR6850, VLDLR, VLDLR-AS1, RFX3, ENSG00000288963, PLPP6, ERMP1, LINC02851, MPDZ, AL162386.2, ZDHHC21, SNAPC3, PSIP1, BNC2-AS1, CNTLN, DENND4C, RPS6, ACER2, AL391834.3, MLLT3, FOCAD, AL449423.1, TUSC1,
C9orf72, RIGI, SUGT1P1, ANKRD18B, UBAP1, MYORG, RPP25L, DCTN3, SIGMAR1, TPM2, MIR6853, TMEM8B, HINT2, RECK, GLIPR2, CLTA, FBXO10, TRMT10B, RNU7-124P, ENSG00000180071, ENSG00000204860, FRG1HP, PABIR1, APBA1, AL162412.1,
ENSG00000289159, CEMIP2, TRPM6, C9orf40, ENSG00000203321, GCNT1, VPS13A, VPS13A-AS1, PSAT1, GOLM1, GAS1, ENSG00000287750, GADD45G, ENSG00000285907, SPTLC1, IPPK, WNK2, ENSG00000289031, PTCH1, AL161729.1, AL589843.1, ZNF782, MSANTD3, TMEFF1, NIPSNAP3B,
CT70, ZNF462, LPAR1, DNAJC25, DNAJC25-GNG10, LRRC37A5P, FKBP15, SLC31A1, HDHD3, RGS3, ENSG00000227482, TNC, TRIM32, ASTN2, DAB2IP, NDUFA8, MORN5, LHX6, ZBTB26, STRBP, NEK6, RPL35, GAPVD1, MAPKAP1, ENSG00000229582,
AL161731.1, RALGPS1, ANGPTL2, ZNF79, STXBP1, ENG, ST6GALNAC6, ST6GALNAC6-1, ST6GALNAC4, PIP5KL1, MIR3154, ENSG00000234705, ZER1, C9orf50, ENSG00000234789, ASB6, PRRX2, PTGES, ENSG00000224988, ENSG00000288956, NCS1, LAMC3, SETX, CFAP77, AL445645.1,
GTF3C5, LOC105376306, RPL7A, BRD3OS, RXRA, LOC124902301, KCNT1, CAMSAP1, ENSG00000238058, GPSM1, DKFZP434A062, SNORA17A, ENSG00000281808, ENSG00000273066, ENSG00000272679, LINC02908, ABCA2, TPRN, EXD3, NOXA1, MRPL41, CACNA1B, PLCXD1, CD99P1, MIR6089,
LINC03112, STS, PUDP, MIR4767, MID1, HCCS, HCCS-DT, TMSB4X, TCEANC, RAB9A, RBBP7, SCML2, SMS, EIF2S3, PDK3, ENSG00000238123, ATP6AP2, CASK, KDM6A, ZNF674-AS1, ZNF674, ENSG00000288759, USP11, EBP, ENSG00000286268,
TBC1D25, WAS, SUV39H1, ENSG00000279155, TFE3, PRAF2, GPKOW, NUDT11, KANTR, AL591212.1, SMC1A, RIBC1, TSR2, MAGED2, APEX2, MAGEH1, MIR4536-2, MIR4536-1, SPIN3, SPIN2B, AL022157.1, SPIN4, ARHGEF9, LOC128031833, MSN,
YIPF6, ENSG00000289038, EFNB1, PJA1, NALF2, LOC105373244, ZMYM3, NONO, RTL5, ERCC6L, RPS4X, UPRT, BRWD3, LOC124905202, ZNF711, SATL1, CHM, DIAPH2, CSTF2, TRMT2B, CENPI, BTK, RPL36A, RPL36A-HNRNPH2, GLA,
HNRNPH2, ARMCX1, ARMCX3, GPRASP3, BEX4, LL0XNC01-250H12.3, TCEAL4, ENSG00000288597, TMSB15B, ENSG00000231728, ZCCHC18, PRPS1, NXT2, TMEM164, AMMECR1, AMOT, PGRMC1, UBE2A, SEPTIN6, SOWAHD, UPF3B, CUL4B, MCTS1, ENSG00000232412, APLN,
AIFM1, AL139234.1, RAB33A, ENSG00000225046, ENOX2, STK26, PHF6, HPRT1, LINC00629, RTL8C, MMGT1, SLC9A6, FHL1, MAP7D3, MTM1, HMGB3, ZNF185, DUSP9, ENSG00000232725, L1CAM, IRAK1, MIR718, DNASE1L1, TAFAZZIN, UBL4A,
FAM3A, CMC4, MTCP1, VAMP7, SAMD11, LOC100288175, RNF223, AL162741.1, ENSG00000230415, AL139287.1, MXRA8, MRPL20-AS1, LINC01770, PRKCZ-DT, AL589739.1, RER1, PLCH2, TNFRSF14, TP73, CEP104, DFFB, ENSG00000233304, HES2, ESPN, AL031848.1,
ENSG00000227634, SPSB1, CASZ1, MTOR, DRAXIN, NPPA, ENSG00000275915, RNU5E-1, AL021155.5, MFN2, AL096840.2, TNFRSF1B, MIR7846, FHAD1, PLEKHM2, ENSG00000224321, FAM131C, ENSG00000291077, RNU1-2, CROCC, ATP13A2, ENSG00000288636, ARHGEF10L, MIR4695, CAPZB,
HTR6, TMCO4, UBXN10, PLA2G2C, CAMK2N1, NBPF3, ALPL, ENSG00000283234, EPHA8, CLIC4, ENSG00000284657, TMEM50A, ENSG00000259984, LDLRAP1, AL606491.1, MAN1C1, AUNIP, AL033528.2, LOC124904769, AL512408.1, PIGV, ZDHHC18, SFN, GPN2, NR0B2,
WASF2, LOC105376892, IFI6, XKR8, AL512288.1, SNHG3, GMEB1, OPRD1, AL357500.1, LOC400748, SDC3, SERINC2, ENSG00000284543, TINAGL1, ENSG00000229167, AL354919.2, MTMR9LP, HDAC1, ENSG00000229259, ZBTB8A, SYNC, FNDC5, TMEM54, AZIN2, ENSG00000278997
